# L-serine metabolic process (GO:0006563)

Organism: Caenorhabditis elegans
Source: WormEnrichr library GO Biological Process GeneRIF
Set type: genes linked to the term through PubMed papers that mention both

Genes (31):
ccm-3 smg-8 syp-4 daf-18 klp-19 plk-2 pig-1 ceh-23 mbk-1 mig-15 cep-1 plk-1 sma-6 par-4 aak-2 sma-10 gck-1 sfa-1 aak-1 hpk-1 hsf-1 unc-82 daf-16 daf-2 atf-7
smg-9 gei-17 ire-1 ces-1 alg-1 jnk-1
